Organism: Homo sapiens
Source: DrugCentral

Targets (9):
- HTR2A (5-hydroxytryptamine receptor 2A): antagonist; mechanism of action; pKi 9.26; gpcr
- DRD4 (dopamine receptor D4): pKi 6.97; gpcr
- ADRA1A (adrenoceptor alpha 1A): pKi 7.14; gpcr
- DRD1 (dopamine receptor D1): antagonist; pKi 7.38; gpcr
- HTR1A (5-hydroxytryptamine receptor 1A): pKi 5.83; gpcr
- DRD2 (dopamine receptor D2): antagonist; mechanism of action; pKi 7.49; gpcr
- ADRA1B (adrenoceptor alpha 1B): pKi 7.51; gpcr
- SLC6A4 (solute carrier family 6 member 4): pKi 7.48; transporter
- HTR2C (5-hydroxytryptamine receptor 2C): pKi 6.76; gpcr

Compound: lumateperone
